Organism: Homo sapiens
Source: DisGeNET, all sources
Class: Mental or Behavioral Dysfunction

Score 0.1 to 0.3 (37):
PSEN1, MAPT, TREM2, C9orf72, ADH1C, ATP7B, DCTN1, TIMM8A, EIF2B1, GBA1, GLUD2, GRN, HTT, HLA-DQB1, LMNB1, NR4A2, PRNP, HTRA1, ATXN2, ATXN8OS, TBP, TYROBP, VCP, PLA2G6, SQSTM1,
EIF2B4, EIF2B3, EIF2B2, EIF2B5, SNCAIP, PNPLA6, VPS13A, CHMP2B, TBK1, RNF216, TMEM106B, JPH3

Score below 0.1, mostly text-mined (6):
- SNCA (synuclein alpha)
- BCHE (butyrylcholinesterase)
- CSF2 (colony stimulating factor 2)
- LAMC2 (laminin subunit gamma 2)
- MOG (myelin oligodendrocyte glycoprotein)
- PAEP (progestagen associated endometrial protein)

Disease: Personality Change
UMLS: C0240735
